Organism: Gallus gallus
Source: Gene Ontology annotations
Aspect: cellular component
Evidence codes: IBA biological aspect of ancestor

Genes annotated directly (1):
- BLOC1S6 (biogenesis of lysosomal organelles complex 1 subunit 6): is active in, IBA

GO term: postsynapse of neuromuscular junction
The postsynapse of a neuromuscular junction. In vertebrate muscles this includes the motor end-plate, consisting of postjunctional folds of the sarcolemma.
Identifier: GO:0098975
Parent terms: is a postsynapse; part of neuromuscular junction
